Organism: Candidozyma auris
Source: Gene Ontology annotations
Aspect: molecular function
Evidence codes: IEA electronic annotation

Genes annotated directly (1):
- B9J08_002763: enables, IEA

GO term: oleoyl-CoA ligase activity
Catalysis of the reaction: ATP + oleic acid + CoA = AMP + diphosphate + oleoyl-CoA.
Identifier: GO:0090434
Synonyms: oleoyl-CoA synthetase activity
Parent terms: is a long-chain fatty acid-CoA ligase activity
